Organism: Homo sapiens
Source: ChEA3 tissue library, ovary
Content: genes co-expressed with the factor in samples of this tissue

Co-expressed genes (300):
TGFBR3L, RP11-192H23.4, SLC38A9, BHLHA9, SAPCD2P4, RP11-350O14.18, PRR23A, C15orf40, CYP46A4P, AMH, IRX1P1, GRAMD4P5, RP1-215K18.4, C11orf86, CTD-2139B15.1, ADAT3, HES4, RP11-498M14.2, CITED4, LRRC26, RP11-723C11.2, ELK1P1, SLC22A14, PCSK1N, PRSS57,
RP11-403B2.3, SNAI1P1, SNRPCP18, RP11-404P21.9, CTC-280C13.1, EVX1, ZNRF4, NKX2-5, RP5-965K10.3, LSM7, PGM5P4, RP11-368M16.10, ABHD17AP8, RP11-616M22.9, OR2AI1P, ZFP57, PPDPFL, RP11-690C23.4, RP11-184C23.4, RP11-366M4.19, TIMM13, ATP5F1D, GPX4, RP5-862K6.4, HAGHL,
COMTD1, KRTAP23-1, MTND5P34, ZCCHC13, IRGC, C1orf122, PITX3, PDF, RP11-358N4.3, BCAR1P2, BAG1, SYCE1L, RP1-43O17.2, NDUFA12P1, AC245015.1, TOMM22P3, AC006548.26, RP11-564C4.4, RP11-347H15.6, SAC3D1, RP11-56P9.6, TLX3, PPP1R35, WNT6, ABHD17A,
TMEM238, MBD3, FAM229A, AC004556.1, BCAR1P1, UBALD1, RP11-411G2.1, RTP2, PRR22, NANOS2, OR51A1P, SCAND1, RP4-655L22.4, HR, SF3A2, TMEM114, CCDC85B, UQCR11, RPL29P32, TPGS1, CTU1, GAL, RP11-12D5.4, MYCLP1, GPR6,
RP11-432M24.4, RP11-31K23.1, DNLZ, MMP17, LORICRIN, PAXX, RP11-684B2.5, GFRA4, MZT2B, RP11-104C4.2, MEX3D, FSTL3, ENDOG, RP11-46D6.5, MCRIP2, RP11-1137G4.4, RP11-195F19.5, GALR2, RP11-348M3.2, RP11-395N6.4, ANTKMT, NPDC1, FAM174C, AC008694.3, LINC01556,
RP11-223J15.2, NDUFS6, TMEM89, RP11-348M3.6, CD320, SALL4P6, AC254788.1, BBS5, SEMA3B, LOC440461, C11orf91, AC021021.1, CFD, CEND1P1, ZNHIT2, METTL21A, RP4-756H11.4, ZNF646P1, METRN, RP11-577H5.1, RP11-274B21.3, SMOX, NICOL1, LRRC30, PGP,
PLEKHJ1, CISD3, POLR2E, FOXF2, RP11-805L22.1, ATP5MGP7, RP11-434H6.2, TSR3, HCG4P8, RP3-406C18.1, FOXC2, CHRNA9, ABCD1P3, TRIM47, LAGE3, CTC-499B15.1, RP4-738P15.4, PRDM12, HCRT, SCT, RP11-2C24.5, TENT5B, RP11-573D15.1, RP11-266I3.7, BARHL1,
SIRT6, ZFPM1, DUTP3, YWHAZP8, HSFY3P, FLYWCH2, DYNC2I2, RP4-593A12.1, UCN, PRTN3, SLX1A, DOHH, PPAN, RP11-72J9.1, FAM47C, CTD-2526L21.3, KRTAP4-2, ASPHD1, STUM, ANKRD13B, AF003529.2, RP11-457D20.1, CCN5, FUT6, CIB1,
INAFM1, RP11-321E2.10, DOT1L, DUX4L18, NT5C, RP11-63K6.5, PHLDA2, FDX2, FAM156B, E2F4P1, GAS2L1, AC087499.9, PODXL2, UFSP1, OTP, KRTAP10-12, LMO1, RPP25, RPL7AP69, DUX4L16, RPL37P25, ABITRAMP1, TMEM160, DPP7, AC005559.3,
CFAP119, MCAT, RPUSD3, DUX4L45, PRR35, TSPO, SDR16C5, AURKAIP1, HCN2, RPS15, MYDGF, PCOLCE, B3GAT3, SAPCD2P3, ITGAE, ITPKA, MNX1, ZACNP1, RPS19BP1, CRIPTOP4, RPL36P19, CDA, LRFN4, FBLN1, OR9S24P,
GAMT, HPDL, FBXO2, RPSAP23, RP1-228P16.1, BBLN, AVP, CST13P, CST9LP1, GPATCH11P1, RP3-426I6.2, EIF4EBP2P2, CTAGE13P, XXBAC-BPG16N22.5, DIS3L2P1, BSG, CBARP, AC004911.2, SAP30, MRPS5P3, RPL23AP1, AC144838.3, SLC39A3, RNF126, KRT10,
TLE6, TRIR, BIRC7, CTD-2309H9.4, CTD-2526L21.2, NAA80, MZT2A, EIF3KP2, CCT8L2, STUB1, ABCD1P5, RP11-123G9.1, SPDYC, LSM3, RP6-29D12.3, F8A3, TAF6L, SSNA1, RP11-1223D19.5, KRT8P42, PRR23B, CTD-2336O2.2, NAP1L4P2, INO80B, RILP

Transcription factor: BHLHE23 (basic helix-loop-helix family member e23)
